popliteal pterygium syndrome
Xenopus tropicalis, Alliance of Genome Resources disease annotations

A syndrome characterized by abnormal development of the face, skin and genitals. Clinical expressions of the disease include cleft lip, with or without cleft palate, contractures of the lower extremities, abnormal external genitalia, syndactyly of fingers and/or toes, and a pyramidal skin fold over the hallux nail. It has material basis in mutations in the IRF6 gene on chromosome 1.

Identifier: DOID:0060055
Synonyms: cleft lip-palate, paramedian mucous cysts of the lower lip, popliteal pterygium, digital and genital anomalies; facio-genito-popliteal syndrome; faciogenitopopliteal syndrome; popliteal web syndrome; PPS
Parent terms: is a autosomal dominant disease; is a syndactyly; is a cleft palate; is a Urogenital Abnormalities; is a Lower Extremity Deformities, Congenital; is a Eye Abnormalities; is a cleft lip
Evidence codes: IEA electronic annotation

Associated genes (4):
- chuk (component of inhibitor of nuclear factor kappa B kinase complex): implicated via orthology, IEA based on CHUK (Hsa)
- irf6.2 (interferon regulatory factor 6, gene 2): implicated via orthology, IEA based on IRF6 (Hsa), Irf6 (Mmu)
- irf6 (interferon regulatory factor 6): implicated via orthology, IEA based on IRF6 (Hsa), Irf6 (Mmu)
- ripk4 (receptor interacting serine/threonine kinase 4): implicated via orthology, IEA based on RIPK4 (Hsa), Ripk4 (Mmu)
